Organism: Macaca mulatta
Source: Gene Ontology annotations
Aspect: molecular function
Evidence codes: IBA biological aspect of ancestor; IEA electronic annotation; ISS sequence or structural similarity

Genes annotated directly (9):
- A0A5F7ZDP3: enables, IBA
- PSCA (prostate stem cell antigen): enables, IBA; IEA
- RER1: enables, IEA
- LOC100427419 (lymphocyte antigen 6G6e): enables, IBA
- SLURP2 (secreted LY6/PLAUR domain containing 2): enables, IBA; ISS
- LYNX1 (Ly6/neurotoxin 1): enables, IBA; ISS
- UBXN2A (UBX domain protein 2A): enables, IEA
- LY6H (lymphocyte antigen 6 family member H): enables, IBA
- RAPSN: enables, IBA; IEA

GO term: acetylcholine receptor binding
Binding to an acetylcholine receptor.
Identifier: GO:0033130
Parent terms: is a signaling receptor binding
